# Chondrocyte

Organism: Homo sapiens
Source: miEAA, Published cell specific mature

microRNAs (1):
hsa-miR-3622b-3p
